Organism: Homo sapiens
Source: Harmonizome dataset DisGeNET Gene-Disease Associations
Set type: disease
Association: gene-disease associations curated from genetic association studies
Measurement: genetic association by data aggregation from genome-wide association and other genetic association studies

Genes (7):
- ARID1A (AT-rich interaction domain 1A)
- SPSB1 (splA/ryanodine receptor domain and SOCS box containing 1)
- TGFBI (transforming growth factor beta induced)
- NABP2 (nucleic acid binding protein 2)
- ZEB1 (zinc finger E-box binding homeobox 1)
- PLXNA2 (plexin A2)
- UBIAD1 (UbiA prenyltransferase domain containing 1)

Gene list: Schnyder Crystalline Corneal Dystrophy
Link: https://www.disgenet.org/browser/0/1/0/C0271287
